# Myeloid derived suppressor cell (MDSC), Peripheral blood, Ovarian Cancer

Organism: Homo sapiens
Source: CellMarker 2.0
Tissue: Peripheral blood
Condition: Ovarian Cancer

Marker genes (1):
- CD14 (CD14 molecule): review (PMID 31354741)

Cell Ontology: CL:0000889
Papers: A Call for Epidemiological Research on Myeloid-Derived Suppressor Cells in Ovarian Cancer: A Review of the Existing Immunological Evidence and Suggestions for Moving Forward. Frontiers in immunology 2019 (PMID 31354741)
